Organism: Mus musculus
Source: TFLink, small-scale evidence

Targets (2):
- Abcd2 (ATP-binding cassette, sub-family D member 2): inferred by curator [TRRUST]; PMID 29087512, 18834645
- Jag1 (jagged 1): chromatin immunoprecipitation assay, inferred by curator [GTRD, TRRUST]; PMID 26286942, 29087512, 27924024

Transcription factor: Thra (thyroid hormone receptor alpha)
